Organism: Mus musculus
Source: Gene Ontology annotations
Aspect: molecular function
Evidence codes: ISO sequence orthology; ISS sequence or structural similarity

Genes annotated directly (2):
- Aqp3 (aquaporin 3): enables, ISS; ISO
- Aqp9 (aquaporin 9): enables, ISS; ISO

Further genes annotated to more specific terms (7):
Aqp2 Slc5a3 Aqp1 Slc2a13 Aqp11 Slc5a11 Aqp7

GO term: polyol transmembrane transporter activity
Enables the transfer of a polyol from one side of a membrane to the other. A polyol is any polyhydric alcohol.
Identifier: GO:0015166
Parent terms: is a transmembrane transporter activity
Child terms with annotated genes: myo-inositol transmembrane transporter activity (3); glycerol transmembrane transporter activity (6)
